Organism: Macaca mulatta
Source: Gene Ontology annotations
Aspect: biological process
Evidence codes: IEA electronic annotation

Genes annotated directly (2):
- SNAP23 (synaptosome associated protein 23): involved in, IEA
- SLC18A2 (solute carrier family 18 member A2): involved in, IEA

GO term: histamine secretion by mast cell
The regulated release of histamine by a mast cell or group of mast cells.
Identifier: GO:0002553
Parent terms: is a histamine secretion involved in inflammatory response; is a establishment of localization in cell; is a exocytic process; part of mast cell degranulation
